microRNA set: sequence-specific double-stranded DNA binding (GO:1990837) (part 2 of 2)
Species: Homo sapiens
Database: miEAA, GO Annotations indirect mature

microRNAs, continued:
hsa-miR-4728-5p, hsa-miR-4729, hsa-miR-4731-3p, hsa-miR-4731-5p, hsa-miR-4732-3p, hsa-miR-4732-5p, hsa-miR-4733-3p, hsa-miR-4733-5p, hsa-miR-4734, hsa-miR-4735-3p, hsa-miR-4735-5p, hsa-miR-4736, hsa-miR-4737, hsa-miR-4738-3p, hsa-miR-4738-5p, hsa-miR-4739, hsa-miR-4740-3p, hsa-miR-4741, hsa-miR-4742-3p, hsa-miR-4742-5p, hsa-miR-4743-3p, hsa-miR-4743-5p, hsa-miR-4744, hsa-miR-4745-3p, hsa-miR-4745-5p,
hsa-miR-4746-3p, hsa-miR-4747-3p, hsa-miR-4747-5p, hsa-miR-4748, hsa-miR-4749-3p, hsa-miR-4749-5p, hsa-miR-4750-3p, hsa-miR-4751, hsa-miR-4752, hsa-miR-4753-3p, hsa-miR-4753-5p, hsa-miR-4755-3p, hsa-miR-4755-5p, hsa-miR-4756-3p, hsa-miR-4756-5p, hsa-miR-4757-5p, hsa-miR-4758-5p, hsa-miR-4759, hsa-miR-4760-3p, hsa-miR-4760-5p, hsa-miR-4761-3p, hsa-miR-4761-5p, hsa-miR-4762-3p, hsa-miR-4762-5p, hsa-miR-4763-3p,
hsa-miR-4763-5p, hsa-miR-4764-3p, hsa-miR-4764-5p, hsa-miR-4765, hsa-miR-4766-3p, hsa-miR-4766-5p, hsa-miR-4767, hsa-miR-4768-3p, hsa-miR-4768-5p, hsa-miR-4769-3p, hsa-miR-4769-5p, hsa-miR-4770, hsa-miR-4772-3p, hsa-miR-4772-5p, hsa-miR-4773, hsa-miR-4774-3p, hsa-miR-4775, hsa-miR-4776-3p, hsa-miR-4776-5p, hsa-miR-4777-3p, hsa-miR-4777-5p, hsa-miR-4778-3p, hsa-miR-4778-5p, hsa-miR-4779, hsa-miR-4780,
hsa-miR-4781-3p, hsa-miR-4781-5p, hsa-miR-4782-3p, hsa-miR-4782-5p, hsa-miR-4783-3p, hsa-miR-4783-5p, hsa-miR-4784, hsa-miR-4786-3p, hsa-miR-4786-5p, hsa-miR-4787-3p, hsa-miR-4787-5p, hsa-miR-4788, hsa-miR-4789-3p, hsa-miR-4789-5p, hsa-miR-4790-3p, hsa-miR-4790-5p, hsa-miR-4791, hsa-miR-4793-3p, hsa-miR-4793-5p, hsa-miR-4794, hsa-miR-4795-3p, hsa-miR-4795-5p, hsa-miR-4796-3p, hsa-miR-4796-5p, hsa-miR-4797-3p,
hsa-miR-4797-5p, hsa-miR-4798-3p, hsa-miR-4798-5p, hsa-miR-4799-3p, hsa-miR-4799-5p, hsa-miR-4800-3p, hsa-miR-4801, hsa-miR-4802-3p, hsa-miR-4802-5p, hsa-miR-4803, hsa-miR-4804-3p, hsa-miR-483-3p, hsa-miR-483-5p, hsa-miR-484, hsa-miR-485-3p, hsa-miR-485-5p, hsa-miR-486-3p, hsa-miR-486-5p, hsa-miR-487a-3p, hsa-miR-487a-5p, hsa-miR-487b-5p, hsa-miR-488-3p, hsa-miR-488-5p, hsa-miR-489-3p, hsa-miR-490-3p,
hsa-miR-490-5p, hsa-miR-491-3p, hsa-miR-491-5p, hsa-miR-492, hsa-miR-493-3p, hsa-miR-493-5p, hsa-miR-494-3p, hsa-miR-494-5p, hsa-miR-495-3p, hsa-miR-495-5p, hsa-miR-496, hsa-miR-497-3p, hsa-miR-497-5p, hsa-miR-498-5p, hsa-miR-4999-3p, hsa-miR-4999-5p, hsa-miR-499a-3p, hsa-miR-499a-5p, hsa-miR-499b-3p, hsa-miR-499b-5p, hsa-miR-5000-5p, hsa-miR-5001-3p, hsa-miR-5001-5p, hsa-miR-5002-3p, hsa-miR-5002-5p,
hsa-miR-5003-3p, hsa-miR-5003-5p, hsa-miR-5004-3p, hsa-miR-5004-5p, hsa-miR-5006-3p, hsa-miR-5006-5p, hsa-miR-5007-3p, hsa-miR-5007-5p, hsa-miR-5008-3p, hsa-miR-5008-5p, hsa-miR-5009-3p, hsa-miR-5009-5p, hsa-miR-500a-3p, hsa-miR-500a-5p, hsa-miR-500b-3p, hsa-miR-500b-5p, hsa-miR-501-3p, hsa-miR-501-5p, hsa-miR-5010-3p, hsa-miR-5010-5p, hsa-miR-5011-3p, hsa-miR-5011-5p, hsa-miR-502-3p, hsa-miR-502-5p, hsa-miR-503-3p,
hsa-miR-503-5p, hsa-miR-504-3p, hsa-miR-504-5p, hsa-miR-5047, hsa-miR-505-3p, hsa-miR-505-5p, hsa-miR-506-3p, hsa-miR-506-5p, hsa-miR-507, hsa-miR-508-3p, hsa-miR-508-5p, hsa-miR-5087, hsa-miR-5088-3p, hsa-miR-5088-5p, hsa-miR-5089-3p, hsa-miR-5089-5p, hsa-miR-509-3-5p, hsa-miR-509-3p, hsa-miR-509-5p, hsa-miR-5090, hsa-miR-5093, hsa-miR-5094, hsa-miR-510-3p, hsa-miR-510-5p, hsa-miR-5100,
hsa-miR-511-3p, hsa-miR-511-5p, hsa-miR-512-3p, hsa-miR-512-5p, hsa-miR-513a-3p, hsa-miR-513a-5p, hsa-miR-513b-3p, hsa-miR-513b-5p, hsa-miR-513c-3p, hsa-miR-513c-5p, hsa-miR-514a-3p, hsa-miR-514a-5p, hsa-miR-514b-3p, hsa-miR-514b-5p, hsa-miR-515-3p, hsa-miR-515-5p, hsa-miR-516a-3p, hsa-miR-516a-5p, hsa-miR-516b-3p, hsa-miR-516b-5p, hsa-miR-517-5p, hsa-miR-517a-3p, hsa-miR-517b-3p, hsa-miR-517c-3p, hsa-miR-5186,
hsa-miR-5187-3p, hsa-miR-5187-5p, hsa-miR-5189-3p, hsa-miR-5189-5p, hsa-miR-518a-3p, hsa-miR-518a-5p, hsa-miR-518b, hsa-miR-518c-3p, hsa-miR-518c-5p, hsa-miR-518d-3p, hsa-miR-518d-5p, hsa-miR-518e-5p, hsa-miR-518f-3p, hsa-miR-518f-5p, hsa-miR-5190, hsa-miR-5191, hsa-miR-5192, hsa-miR-5193, hsa-miR-5194, hsa-miR-5195-3p, hsa-miR-5195-5p, hsa-miR-5196-3p, hsa-miR-5196-5p, hsa-miR-5197-3p, hsa-miR-5197-5p,
hsa-miR-519a-3p, hsa-miR-519a-5p, hsa-miR-519b-3p, hsa-miR-519b-5p, hsa-miR-519c-3p, hsa-miR-519c-5p, hsa-miR-519d-3p, hsa-miR-519d-5p, hsa-miR-519e-3p, hsa-miR-519e-5p, hsa-miR-520a-3p, hsa-miR-520a-5p, hsa-miR-520b-3p, hsa-miR-520c-3p, hsa-miR-520c-5p, hsa-miR-520d-3p, hsa-miR-520d-5p, hsa-miR-520e-3p, hsa-miR-520f-3p, hsa-miR-520f-5p, hsa-miR-520g-3p, hsa-miR-520g-5p, hsa-miR-520h, hsa-miR-521, hsa-miR-522-3p,
hsa-miR-522-5p, hsa-miR-523-5p, hsa-miR-524-3p, hsa-miR-524-5p, hsa-miR-525-3p, hsa-miR-525-5p, hsa-miR-526a-5p, hsa-miR-526b-3p, hsa-miR-526b-5p, hsa-miR-527, hsa-miR-532-3p, hsa-miR-532-5p, hsa-miR-539-3p, hsa-miR-539-5p, hsa-miR-541-3p, hsa-miR-541-5p, hsa-miR-542-3p, hsa-miR-542-5p, hsa-miR-543, hsa-miR-544a, hsa-miR-544b, hsa-miR-545-3p, hsa-miR-545-5p, hsa-miR-548a-3p, hsa-miR-548a-5p,
hsa-miR-548aa, hsa-miR-548ab, hsa-miR-548ac, hsa-miR-548ad-3p, hsa-miR-548ad-5p, hsa-miR-548ae-3p, hsa-miR-548ae-5p, hsa-miR-548ah-3p, hsa-miR-548ah-5p, hsa-miR-548aj-3p, hsa-miR-548aj-5p, hsa-miR-548ak, hsa-miR-548am-3p, hsa-miR-548am-5p, hsa-miR-548an, hsa-miR-548ao-5p, hsa-miR-548ap-3p, hsa-miR-548ap-5p, hsa-miR-548aq-3p, hsa-miR-548aq-5p, hsa-miR-548ar-3p, hsa-miR-548ar-5p, hsa-miR-548as-3p, hsa-miR-548as-5p, hsa-miR-548at-3p,
hsa-miR-548at-5p, hsa-miR-548au-3p, hsa-miR-548au-5p, hsa-miR-548av-3p, hsa-miR-548av-5p, hsa-miR-548aw, hsa-miR-548ax, hsa-miR-548ay-3p, hsa-miR-548ay-5p, hsa-miR-548az-3p, hsa-miR-548az-5p, hsa-miR-548b-3p, hsa-miR-548b-5p, hsa-miR-548bb-3p, hsa-miR-548bb-5p, hsa-miR-548c-3p, hsa-miR-548c-5p, hsa-miR-548d-3p, hsa-miR-548d-5p, hsa-miR-548e-3p, hsa-miR-548e-5p, hsa-miR-548f-3p, hsa-miR-548f-5p, hsa-miR-548g-3p, hsa-miR-548g-5p,
hsa-miR-548h-3p, hsa-miR-548h-5p, hsa-miR-548i, hsa-miR-548j-3p, hsa-miR-548j-5p, hsa-miR-548k, hsa-miR-548l, hsa-miR-548m, hsa-miR-548n, hsa-miR-548o-3p, hsa-miR-548o-5p, hsa-miR-548p, hsa-miR-548q, hsa-miR-548s, hsa-miR-548t-3p, hsa-miR-548t-5p, hsa-miR-548u, hsa-miR-548v, hsa-miR-548w, hsa-miR-548x-3p, hsa-miR-548x-5p, hsa-miR-548y, hsa-miR-548z, hsa-miR-549a-3p, hsa-miR-550a-3-5p,
hsa-miR-550a-3p, hsa-miR-550a-5p, hsa-miR-550b-2-5p, hsa-miR-550b-3p, hsa-miR-551b-5p, hsa-miR-552-3p, hsa-miR-552-5p, hsa-miR-553, hsa-miR-555, hsa-miR-556-3p, hsa-miR-556-5p, hsa-miR-557, hsa-miR-5571-3p, hsa-miR-5571-5p, hsa-miR-5572, hsa-miR-5579-3p, hsa-miR-5579-5p, hsa-miR-558, hsa-miR-5580-3p, hsa-miR-5580-5p, hsa-miR-5581-3p, hsa-miR-5581-5p, hsa-miR-5582-3p, hsa-miR-5582-5p, hsa-miR-5583-3p,
hsa-miR-5583-5p, hsa-miR-5584-3p, hsa-miR-5584-5p, hsa-miR-5585-3p, hsa-miR-5585-5p, hsa-miR-5586-3p, hsa-miR-5586-5p, hsa-miR-5587-3p, hsa-miR-5587-5p, hsa-miR-5588-3p, hsa-miR-5588-5p, hsa-miR-5589-3p, hsa-miR-5589-5p, hsa-miR-559, hsa-miR-5590-3p, hsa-miR-5590-5p, hsa-miR-5591-3p, hsa-miR-5591-5p, hsa-miR-561-3p, hsa-miR-561-5p, hsa-miR-562, hsa-miR-563, hsa-miR-564, hsa-miR-567, hsa-miR-568,
hsa-miR-5680, hsa-miR-5681a, hsa-miR-5681b, hsa-miR-5682, hsa-miR-5683, hsa-miR-5684, hsa-miR-5685, hsa-miR-5687, hsa-miR-5688, hsa-miR-5689, hsa-miR-569, hsa-miR-5690, hsa-miR-5691, hsa-miR-5692a, hsa-miR-5692b, hsa-miR-5692c, hsa-miR-5693, hsa-miR-5694, hsa-miR-5695, hsa-miR-5696, hsa-miR-5697, hsa-miR-5698, hsa-miR-5699-3p, hsa-miR-570-3p, hsa-miR-5700,
hsa-miR-5701, hsa-miR-5702, hsa-miR-5703, hsa-miR-5704, hsa-miR-5706, hsa-miR-5708, hsa-miR-571, hsa-miR-573, hsa-miR-5739, hsa-miR-574-3p, hsa-miR-574-5p, hsa-miR-575, hsa-miR-576-3p, hsa-miR-576-5p, hsa-miR-577, hsa-miR-578, hsa-miR-5787, hsa-miR-579-3p, hsa-miR-580-3p, hsa-miR-580-5p, hsa-miR-581, hsa-miR-582-5p, hsa-miR-583, hsa-miR-584-3p, hsa-miR-584-5p,
hsa-miR-585-5p, hsa-miR-586, hsa-miR-587, hsa-miR-588, hsa-miR-589-3p, hsa-miR-590-3p, hsa-miR-590-5p, hsa-miR-592, hsa-miR-593-3p, hsa-miR-593-5p, hsa-miR-595, hsa-miR-596, hsa-miR-597-3p, hsa-miR-597-5p, hsa-miR-598-5p, hsa-miR-599, hsa-miR-600, hsa-miR-601, hsa-miR-602, hsa-miR-603, hsa-miR-604, hsa-miR-605-3p, hsa-miR-605-5p, hsa-miR-606, hsa-miR-6069,
hsa-miR-607, hsa-miR-6070, hsa-miR-6071, hsa-miR-6073, hsa-miR-6074, hsa-miR-6076, hsa-miR-6077, hsa-miR-6078, hsa-miR-6079, hsa-miR-608, hsa-miR-6081, hsa-miR-6082, hsa-miR-6083, hsa-miR-6085, hsa-miR-6086, hsa-miR-6088, hsa-miR-6089, hsa-miR-609, hsa-miR-6090, hsa-miR-610, hsa-miR-611, hsa-miR-612, hsa-miR-6124, hsa-miR-6126, hsa-miR-6127,
hsa-miR-6128, hsa-miR-6129, hsa-miR-613, hsa-miR-6130, hsa-miR-6131, hsa-miR-6132, hsa-miR-6133, hsa-miR-6134, hsa-miR-615-3p, hsa-miR-615-5p, hsa-miR-616-3p, hsa-miR-616-5p, hsa-miR-6165, hsa-miR-617, hsa-miR-618, hsa-miR-619-3p, hsa-miR-619-5p, hsa-miR-620, hsa-miR-621, hsa-miR-622, hsa-miR-623, hsa-miR-624-3p, hsa-miR-624-5p, hsa-miR-625-3p, hsa-miR-625-5p,
hsa-miR-626, hsa-miR-627-3p, hsa-miR-627-5p, hsa-miR-628-3p, hsa-miR-628-5p, hsa-miR-629-3p, hsa-miR-629-5p, hsa-miR-630, hsa-miR-631, hsa-miR-632, hsa-miR-633, hsa-miR-637, hsa-miR-638, hsa-miR-640, hsa-miR-641, hsa-miR-642a-3p, hsa-miR-642a-5p, hsa-miR-642b-3p, hsa-miR-642b-5p, hsa-miR-643, hsa-miR-644a, hsa-miR-645, hsa-miR-646, hsa-miR-647, hsa-miR-648,
hsa-miR-649, hsa-miR-6499-3p, hsa-miR-6499-5p, hsa-miR-650, hsa-miR-6500-3p, hsa-miR-6500-5p, hsa-miR-6501-3p, hsa-miR-6501-5p, hsa-miR-6502-3p, hsa-miR-6503-3p, hsa-miR-6503-5p, hsa-miR-6504-3p, hsa-miR-6504-5p, hsa-miR-6505-3p, hsa-miR-6505-5p, hsa-miR-6506-5p, hsa-miR-6507-3p, hsa-miR-6507-5p, hsa-miR-6508-3p, hsa-miR-6508-5p, hsa-miR-6509-3p, hsa-miR-6509-5p, hsa-miR-651-3p, hsa-miR-651-5p, hsa-miR-6510-5p,
hsa-miR-6511a-3p, hsa-miR-6511a-5p, hsa-miR-6511b-3p, hsa-miR-6511b-5p, hsa-miR-6512-3p, hsa-miR-6512-5p, hsa-miR-6513-3p, hsa-miR-6513-5p, hsa-miR-6514-5p, hsa-miR-6515-3p, hsa-miR-6515-5p, hsa-miR-6516-3p, hsa-miR-6516-5p, hsa-miR-652-3p, hsa-miR-652-5p, hsa-miR-653-3p, hsa-miR-653-5p, hsa-miR-654-3p, hsa-miR-654-5p, hsa-miR-655-3p, hsa-miR-655-5p, hsa-miR-656-3p, hsa-miR-656-5p, hsa-miR-657, hsa-miR-658,
hsa-miR-659-3p, hsa-miR-660-3p, hsa-miR-660-5p, hsa-miR-661, hsa-miR-663a, hsa-miR-663b, hsa-miR-664a-3p, hsa-miR-664a-5p, hsa-miR-664b-3p, hsa-miR-664b-5p, hsa-miR-665, hsa-miR-668-5p, hsa-miR-670-3p, hsa-miR-670-5p, hsa-miR-671-5p, hsa-miR-6715a-3p, hsa-miR-6715b-3p, hsa-miR-6715b-5p, hsa-miR-6716-5p, hsa-miR-6717-5p, hsa-miR-6718-5p, hsa-miR-6719-3p, hsa-miR-6720-3p, hsa-miR-6720-5p, hsa-miR-6721-5p,
hsa-miR-6722-3p, hsa-miR-6724-5p, hsa-miR-6726-3p, hsa-miR-6726-5p, hsa-miR-6727-3p, hsa-miR-6727-5p, hsa-miR-6728-3p, hsa-miR-6728-5p, hsa-miR-6729-3p, hsa-miR-6729-5p, hsa-miR-6730-3p, hsa-miR-6730-5p, hsa-miR-6731-3p, hsa-miR-6731-5p, hsa-miR-6732-3p, hsa-miR-6732-5p, hsa-miR-6733-3p, hsa-miR-6733-5p, hsa-miR-6734-3p, hsa-miR-6734-5p, hsa-miR-6735-3p, hsa-miR-6735-5p, hsa-miR-6736-3p, hsa-miR-6736-5p, hsa-miR-6737-3p,
hsa-miR-6737-5p, hsa-miR-6738-3p, hsa-miR-6738-5p, hsa-miR-6739-3p, hsa-miR-6739-5p, hsa-miR-6740-3p, hsa-miR-6740-5p, hsa-miR-6741-3p, hsa-miR-6741-5p, hsa-miR-6742-3p, hsa-miR-6742-5p, hsa-miR-6743-5p, hsa-miR-6744-3p, hsa-miR-6744-5p, hsa-miR-6745, hsa-miR-6746-3p, hsa-miR-6746-5p, hsa-miR-6747-3p, hsa-miR-6747-5p, hsa-miR-6748-3p, hsa-miR-6748-5p, hsa-miR-6749-3p, hsa-miR-6749-5p, hsa-miR-675-3p, hsa-miR-675-5p,
hsa-miR-6750-5p, hsa-miR-6751-3p, hsa-miR-6751-5p, hsa-miR-6752-3p, hsa-miR-6752-5p, hsa-miR-6753-3p, hsa-miR-6753-5p, hsa-miR-6754-3p, hsa-miR-6754-5p, hsa-miR-6755-3p, hsa-miR-6755-5p, hsa-miR-6756-3p, hsa-miR-6756-5p, hsa-miR-6757-3p, hsa-miR-6757-5p, hsa-miR-6758-3p, hsa-miR-6758-5p, hsa-miR-6759-5p, hsa-miR-676-5p, hsa-miR-6760-3p, hsa-miR-6760-5p, hsa-miR-6761-3p, hsa-miR-6761-5p, hsa-miR-6762-3p, hsa-miR-6762-5p,
hsa-miR-6763-3p, hsa-miR-6763-5p, hsa-miR-6764-5p, hsa-miR-6765-3p, hsa-miR-6765-5p, hsa-miR-6766-3p, hsa-miR-6766-5p, hsa-miR-6768-3p, hsa-miR-6768-5p, hsa-miR-6769a-3p, hsa-miR-6769a-5p, hsa-miR-6769b-3p, hsa-miR-6769b-5p, hsa-miR-6770-3p, hsa-miR-6770-5p, hsa-miR-6771-3p, hsa-miR-6771-5p, hsa-miR-6772-3p, hsa-miR-6772-5p, hsa-miR-6773-3p, hsa-miR-6773-5p, hsa-miR-6775-3p, hsa-miR-6775-5p, hsa-miR-6776-3p, hsa-miR-6776-5p,
hsa-miR-6777-3p, hsa-miR-6777-5p, hsa-miR-6778-3p, hsa-miR-6778-5p, hsa-miR-6779-3p, hsa-miR-6779-5p, hsa-miR-6780a-3p, hsa-miR-6780a-5p, hsa-miR-6780b-3p, hsa-miR-6780b-5p, hsa-miR-6781-3p, hsa-miR-6781-5p, hsa-miR-6782-3p, hsa-miR-6782-5p, hsa-miR-6783-3p, hsa-miR-6783-5p, hsa-miR-6784-3p, hsa-miR-6784-5p, hsa-miR-6785-5p, hsa-miR-6786-3p, hsa-miR-6786-5p, hsa-miR-6787-3p, hsa-miR-6787-5p, hsa-miR-6788-5p, hsa-miR-6789-3p,
hsa-miR-6789-5p, hsa-miR-6790-3p, hsa-miR-6790-5p, hsa-miR-6791-3p, hsa-miR-6791-5p, hsa-miR-6792-3p, hsa-miR-6792-5p, hsa-miR-6793-3p, hsa-miR-6793-5p, hsa-miR-6794-3p, hsa-miR-6794-5p, hsa-miR-6795-3p, hsa-miR-6795-5p, hsa-miR-6796-3p, hsa-miR-6796-5p, hsa-miR-6797-3p, hsa-miR-6797-5p, hsa-miR-6798-3p, hsa-miR-6798-5p, hsa-miR-6799-3p, hsa-miR-6799-5p, hsa-miR-6800-3p, hsa-miR-6800-5p, hsa-miR-6801-3p, hsa-miR-6801-5p,
hsa-miR-6802-3p, hsa-miR-6802-5p, hsa-miR-6803-3p, hsa-miR-6803-5p, hsa-miR-6804-3p, hsa-miR-6804-5p, hsa-miR-6805-3p, hsa-miR-6805-5p, hsa-miR-6806-3p, hsa-miR-6806-5p, hsa-miR-6807-3p, hsa-miR-6807-5p, hsa-miR-6808-5p, hsa-miR-6809-3p, hsa-miR-6809-5p, hsa-miR-6810-3p, hsa-miR-6810-5p, hsa-miR-6811-5p, hsa-miR-6812-3p, hsa-miR-6812-5p, hsa-miR-6813-3p, hsa-miR-6813-5p, hsa-miR-6814-3p, hsa-miR-6814-5p, hsa-miR-6815-3p,
hsa-miR-6815-5p, hsa-miR-6816-3p, hsa-miR-6816-5p, hsa-miR-6817-3p, hsa-miR-6817-5p, hsa-miR-6818-3p, hsa-miR-6818-5p, hsa-miR-6819-3p, hsa-miR-6819-5p, hsa-miR-6820-3p, hsa-miR-6820-5p, hsa-miR-6821-3p, hsa-miR-6821-5p, hsa-miR-6822-5p, hsa-miR-6823-3p, hsa-miR-6823-5p, hsa-miR-6824-5p, hsa-miR-6825-5p, hsa-miR-6826-3p, hsa-miR-6826-5p, hsa-miR-6827-3p, hsa-miR-6827-5p, hsa-miR-6828-3p, hsa-miR-6828-5p, hsa-miR-6829-3p,
hsa-miR-6829-5p, hsa-miR-6830-3p, hsa-miR-6830-5p, hsa-miR-6831-3p, hsa-miR-6831-5p, hsa-miR-6832-3p, hsa-miR-6832-5p, hsa-miR-6833-3p, hsa-miR-6833-5p, hsa-miR-6834-3p, hsa-miR-6834-5p, hsa-miR-6835-3p, hsa-miR-6835-5p, hsa-miR-6836-3p, hsa-miR-6836-5p, hsa-miR-6837-3p, hsa-miR-6837-5p, hsa-miR-6838-5p, hsa-miR-6839-3p, hsa-miR-6839-5p, hsa-miR-6840-3p, hsa-miR-6840-5p, hsa-miR-6841-3p, hsa-miR-6841-5p, hsa-miR-6842-5p,
hsa-miR-6843-3p, hsa-miR-6844, hsa-miR-6845-3p, hsa-miR-6845-5p, hsa-miR-6846-3p, hsa-miR-6846-5p, hsa-miR-6847-3p, hsa-miR-6847-5p, hsa-miR-6848-3p, hsa-miR-6848-5p, hsa-miR-6849-3p, hsa-miR-6849-5p, hsa-miR-6850-3p, hsa-miR-6851-5p, hsa-miR-6852-3p, hsa-miR-6852-5p, hsa-miR-6853-3p, hsa-miR-6853-5p, hsa-miR-6854-3p, hsa-miR-6855-5p, hsa-miR-6856-3p, hsa-miR-6856-5p, hsa-miR-6857-5p, hsa-miR-6858-3p, hsa-miR-6858-5p,
hsa-miR-6859-3p, hsa-miR-6859-5p, hsa-miR-6860, hsa-miR-6861-3p, hsa-miR-6861-5p, hsa-miR-6862-3p, hsa-miR-6862-5p, hsa-miR-6863, hsa-miR-6864-3p, hsa-miR-6864-5p, hsa-miR-6865-3p, hsa-miR-6865-5p, hsa-miR-6866-5p, hsa-miR-6867-3p, hsa-miR-6867-5p, hsa-miR-6868-3p, hsa-miR-6868-5p, hsa-miR-6869-3p, hsa-miR-6869-5p, hsa-miR-6870-3p, hsa-miR-6870-5p, hsa-miR-6871-3p, hsa-miR-6871-5p, hsa-miR-6872-3p, hsa-miR-6872-5p,
hsa-miR-6873-3p, hsa-miR-6873-5p, hsa-miR-6874-3p, hsa-miR-6874-5p, hsa-miR-6875-3p, hsa-miR-6875-5p, hsa-miR-6876-3p, hsa-miR-6876-5p, hsa-miR-6877-3p, hsa-miR-6877-5p, hsa-miR-6878-3p, hsa-miR-6878-5p, hsa-miR-6879-3p, hsa-miR-6879-5p, hsa-miR-6880-5p, hsa-miR-6881-3p, hsa-miR-6881-5p, hsa-miR-6882-3p, hsa-miR-6882-5p, hsa-miR-6883-3p, hsa-miR-6883-5p, hsa-miR-6884-3p, hsa-miR-6884-5p, hsa-miR-6885-3p, hsa-miR-6885-5p,
hsa-miR-6886-3p, hsa-miR-6886-5p, hsa-miR-6887-3p, hsa-miR-6887-5p, hsa-miR-6888-3p, hsa-miR-6888-5p, hsa-miR-6889-3p, hsa-miR-6889-5p, hsa-miR-6890-3p, hsa-miR-6890-5p, hsa-miR-6891-5p, hsa-miR-6892-3p, hsa-miR-6892-5p, hsa-miR-6893-3p, hsa-miR-6893-5p, hsa-miR-6894-3p, hsa-miR-6894-5p, hsa-miR-6895-3p, hsa-miR-6895-5p, hsa-miR-7-1-3p, hsa-miR-7-2-3p, hsa-miR-7-5p, hsa-miR-708-5p, hsa-miR-7106-3p, hsa-miR-7106-5p,
hsa-miR-7107-3p, hsa-miR-7107-5p, hsa-miR-7108-3p, hsa-miR-7108-5p, hsa-miR-7109-3p, hsa-miR-7109-5p, hsa-miR-711, hsa-miR-7110-3p, hsa-miR-7110-5p, hsa-miR-7111-3p, hsa-miR-7111-5p, hsa-miR-7112-3p, hsa-miR-7112-5p, hsa-miR-7113-3p, hsa-miR-7113-5p, hsa-miR-7114-3p, hsa-miR-7114-5p, hsa-miR-7150, hsa-miR-7151-3p, hsa-miR-7151-5p, hsa-miR-7152-5p, hsa-miR-7153-3p, hsa-miR-7153-5p, hsa-miR-7154-3p, hsa-miR-7154-5p,
hsa-miR-7155-3p, hsa-miR-7155-5p, hsa-miR-7156-3p, hsa-miR-7156-5p, hsa-miR-7157-3p, hsa-miR-7157-5p, hsa-miR-7158-3p, hsa-miR-7158-5p, hsa-miR-7159-3p, hsa-miR-7159-5p, hsa-miR-7160-3p, hsa-miR-7160-5p, hsa-miR-7161-3p, hsa-miR-7161-5p, hsa-miR-7162-3p, hsa-miR-7162-5p, hsa-miR-718, hsa-miR-744-3p, hsa-miR-744-5p, hsa-miR-7515, hsa-miR-758-5p, hsa-miR-759, hsa-miR-760, hsa-miR-761, hsa-miR-762,
hsa-miR-764, hsa-miR-765, hsa-miR-766-3p, hsa-miR-766-5p, hsa-miR-767-3p, hsa-miR-767-5p, hsa-miR-769-3p, hsa-miR-769-5p, hsa-miR-770-5p, hsa-miR-7702, hsa-miR-7703, hsa-miR-7704, hsa-miR-7706, hsa-miR-7843-3p, hsa-miR-7843-5p, hsa-miR-7844-5p, hsa-miR-7845-5p, hsa-miR-7846-3p, hsa-miR-7847-3p, hsa-miR-7848-3p, hsa-miR-7849-3p, hsa-miR-7850-5p, hsa-miR-7851-3p, hsa-miR-7852-3p, hsa-miR-7853-5p,
hsa-miR-7854-3p, hsa-miR-7855-5p, hsa-miR-7856-5p, hsa-miR-7973, hsa-miR-7975, hsa-miR-7977, hsa-miR-7978, hsa-miR-802, hsa-miR-8052, hsa-miR-8054, hsa-miR-8055, hsa-miR-8056, hsa-miR-8057, hsa-miR-8058, hsa-miR-8059, hsa-miR-8060, hsa-miR-8061, hsa-miR-8062, hsa-miR-8063, hsa-miR-8064, hsa-miR-8065, hsa-miR-8066, hsa-miR-8067, hsa-miR-8068, hsa-miR-8069,
hsa-miR-8070, hsa-miR-8071, hsa-miR-8072, hsa-miR-8073, hsa-miR-8075, hsa-miR-8076, hsa-miR-8077, hsa-miR-8079, hsa-miR-8080, hsa-miR-8081, hsa-miR-8082, hsa-miR-8083, hsa-miR-8084, hsa-miR-8085, hsa-miR-8086, hsa-miR-8087, hsa-miR-8089, hsa-miR-8485, hsa-miR-873-3p, hsa-miR-873-5p, hsa-miR-874-3p, hsa-miR-874-5p, hsa-miR-875-3p, hsa-miR-875-5p, hsa-miR-876-3p,
hsa-miR-876-5p, hsa-miR-877-3p, hsa-miR-877-5p, hsa-miR-885-3p, hsa-miR-885-5p, hsa-miR-887-3p, hsa-miR-887-5p, hsa-miR-888-3p, hsa-miR-888-5p, hsa-miR-889-3p, hsa-miR-889-5p, hsa-miR-890, hsa-miR-891a-3p, hsa-miR-891a-5p, hsa-miR-891b, hsa-miR-892a, hsa-miR-892b, hsa-miR-892c-5p, hsa-miR-9-3p, hsa-miR-9-5p, hsa-miR-920, hsa-miR-921, hsa-miR-922, hsa-miR-924, hsa-miR-92a-1-5p,
hsa-miR-92a-2-5p, hsa-miR-92a-3p, hsa-miR-92b-3p, hsa-miR-92b-5p, hsa-miR-93-3p, hsa-miR-93-5p, hsa-miR-933, hsa-miR-934, hsa-miR-935, hsa-miR-936, hsa-miR-937-3p, hsa-miR-937-5p, hsa-miR-938, hsa-miR-939-3p, hsa-miR-939-5p, hsa-miR-940, hsa-miR-941, hsa-miR-942-3p, hsa-miR-942-5p, hsa-miR-943, hsa-miR-944, hsa-miR-95-3p, hsa-miR-95-5p, hsa-miR-9500, hsa-miR-96-5p,
hsa-miR-98-3p, hsa-miR-98-5p, hsa-miR-99a-5p, hsa-miR-99b-5p
